FOXB2 (forkhead box B2)
Homo sapiens, ChEA3 tissue library, endocrine glands

Content: genes co-expressed with the factor in samples of this tissue

Co-expressed genes (300):
AC093166.2, FAM90A7, SDHCP2, OR6X1, TCEAL4P1, MTND3P7, RP11-68L18.2, CTB-147N14.4, FABP5P5, OR52B2, KRTAP13-2, Z98941.1, RARRES2P3, OR6V1, RP3-437C15.1, PHB1P17, OR2Y1, RP11-167P22.5, AC006499.2, RP11-46D6.5, MTCO2P29, SLC16A14P1, MTCYBP11, KCNA10, RP11-726G23.3,
RP11-447H19.2, OR6K6, RP11-1033H12.3, RP11-367H5.8, OR51A4, RP11-959F10.4, CYCSP25, RP11-45J1.1, RP11-642E20.2, SLC4A1APP2, OR10G1P, LL0XNC01-138C3.2, AC006130.4, CTC-394G3.1, NIFKP9, RP11-356M17.1, RBPJP5, MTATP6P29, OR4A17P, OR10AF1P, RP11-497J7.1, ARL2BPP10, TVP23BP2, RP11-292K15.2, RP11-409O11.3,
TRIM64C, OR2AH1P, RP11-768G3.1, SFTPA3P, RP11-313I2.6, RP11-474C8.3, KLF3P2, RP3-406C18.1, AC062016.3, RP11-90K18.1, RP11-846F4.11, RP4-666O22.3, NOTCH2P1, XXBAC-BPG111L9.11, MTCO3P10, SLC9A3P2, AC115283.1, RP11-151M7.1, RPS7P2, RP11-476B13.2, RBM11P1, MTCO1P9, RP11-362A1.2, PRDX4P1, AF238380.8,
MTCO1P44, RP11-332G1.1, RP11-925D8.3, BSX, RP11-455J15.1, NDUFS6P1, OR1E3, ATP6V0E1P3, RP11-234P3.2, AC016909.2, GPR6, RP11-272G22.3, MARK2P12, KRTAP10-2, RP11-578C11.2, TAAR2, MTATP6P22, RP3-433G13.1, TRGV11, AC152010.1, RP5-879K22.1, RP11-247I13.6, YPEL5P1, RP11-392L5.2, RP11-500K19.2,
DEFB132, TFAMP2, OR10S1, AP000438.4, LACTBL1, RP11-402P6.2, SSU72L2, CYCSP32, RP11-349A22.3, RP11-60C6.6, OR5C1, RP11-51C14.1, RP11-187E13.3, RP11-72M10.8, AC023449.2, ANKRD60, USP9YP13, MTCO1P54, RP11-196D18.2, RP11-561N12.8, AC074338.5, AC002127.2, Z95114.7, OR6C70, RP4-592A1.4,
RPL12P36, EDDM3A, RPS29P20, KRTAP13-4, RP11-104D21.1, RP11-368P15.2, EIF1P4, FABP5P15, CYP3A52P, AC006499.4, MTCYBP20, RP11-54P19.1, RP11-355I22.8, OR52A1, OR5B19P, RP11-10A14.8, RP3-428A13.1, CTD-2522B17.8, PIGCP2, HES3, RP11-330C7.4, RP11-89A16.1, CYP3A51P, OR52J3, ABITRAMP1,
MRPL51P2, NDUFA5P9, MTCO3P17, RP11-642E20.5, DNAJC19P8, HNRNPDLP1, AC004386.3, AC112719.1, OFD1P11Y, TAS2R60, RP1-140K8.3, RP11-767C6.1, RP11-99E15.3, GRPEL2P1, RP11-109G23.1, RP11-702M1.2, H2BW1, MTRNR2L9, AC139712.1, RP11-342M3.2, OR5M5P, SUMO2P16, RBPJP7, EIF2AP4, OR1I1,
RP5-1125M8.3, TSPY13P, KRTAP10-8, AC006499.1, RP11-130N24.2, BNIP3P35, OR4P1P, COX6B1P6, PA2G4P3, AC006026.12, OR51G1, RP11-511P7.4, RP11-191H23.1, UBL5P4, PRAMEF30P, CYLC1, FAM166AP5, RP11-571E6.4, SLC25A15P2, RP11-703I16.2, RP11-64K10.1, OR10D5P, RP11-349F21.1, OR2E1P, RPL12P22,
POLR2KP2, RP11-408E5.6, RP11-19H6.1, XXBAC-BPG637J10.3, AC124944.4, ALDH7A1P4, RP11-472F21.1, RP1-229K20.9, RP11-638O6.1, RP11-157L3.3, RP11-157D18.2, RP11-52M17.1, RP11-295P22.4, PCNPP4, OR5D13, RP11-1008M1.1, RP11-1252D15.1, ZFYVE9P2, AC087762.1, RP6-60B16.1, OR2A41P, AC011998.2, RPL34P3, RP11-797H7.6, ARL2BPP5,
OR5M1, RP11-160N1.11, WBP2P1, MOS, CTD-2593A12.2, RP11-321E8.8, RP11-517A5.6, RP11-368P15.1, RP11-241I20.4, OR51D1, RP3-431A14.4, KB-1907C4.2, RP5-859I17.2, IMP3P1, RP3-450M14.1, AC004911.2, OR4S2, OR4A3P, RP11-167P23.4, RP11-169E6.3, RP11-699A7.1, MRGPRD, SMIM11P1, FAM166AP9, WBP1LP10,
RP11-44F21.4, TRIM77, RP11-443C10.3, RP11-293F5.8, LL22NC03-84E4.13, RABEPKP1, MOCS1P1, RP11-603B13.1, MTHFD2P3, RP11-506K19.2, UBE2FP2, RP11-12D5.4, MEMO1P3, CTC-788C1.2, OR5M6P, ABHD17AP8, REXO1L3P, RP11-332E19.1, OR5M12P, RP11-227H4.1, RP11-317M22.1, XKRYP7, FARSBP1, POLR3KP1, LL22NC03-22A12.9,
RP11-11N6.1, IGHVIII-67-2, DEFA7P, AL355480.2, SERF1AP1, SIGLEC21P, HNRNPH3P1, KLF8P1, OR13D2P, RP11-48O20.5, AC092162.2, RP11-517B11.6, RP11-790J24.2, MBD3L5, ANKRD36P1, UBTFL2, RP11-126O22.3, OR6N1, AC104698.2, HMGB1P32, CARS1P2, RPL23AP54, RPL12P49, RP11-113D6.9, IQCF6
